Organism: Homo sapiens
Source: Rat Genome Database disease ontology annotations
Evidence codes: EXP inferred from experiment; ISO sequence orthology

Genes annotated directly (2):
- ALDH3A1 (aldehyde dehydrogenase 3 family member A1): EXP from CTD PMID:28038895
- TP63 (tumor protein p63): ISO PMID:12167247

Further genes annotated to more specific terms (1):
- IFNG (interferon gamma)

Disease: Corneal Injuries
Damage or trauma inflicted to the CORNEA by external means.
Identifier: DOID:9004321
Synonyms: Cornea Injuries; Cornea Injury; Corneal Damage; Corneal Damages; Corneal Injury; Corneal Scar
Parent terms: is a corneal disease; is a Eye Injuries
Child terms with annotated genes: Corneal Perforation (1)
